GO term: mesenchymal stem cell maintenance involved in nephron morphogenesis
Species: Bos taurus
Database: Gene Ontology annotations
Description: The process in which an organism retains a population of mesenchymal stem cells that contributes to the shaping of a nephron. A mesenchymal stem cell is a cell that retains the ability to divide and proliferate throughout life to provide progenitor cells that can differentiate into specialized mesenchymal cells.
Identifier: GO:0072038
Parent terms: is a somatic stem cell population maintenance; part of nephron morphogenesis
Aspect: biological process
Evidence codes: IEA electronic annotation

Genes annotated directly (1):
- SIX2 (SIX homeobox 2): involved in, IEA
